PMC7412373 F3
Homo sapiens, Enrichr library PFOCR Pathways 2023

Study: PMC7412373
Set type: genes read from a pathway figure of a published paper
Resource: https://pfocr.wikipathways.org/

Genes (10):
- E2F5 (E2F transcription factor 5)
- DUSP5 (dual specificity phosphatase 5)
- NLK (nemo like kinase)
- PTEN (phosphatase and tensin homolog)
- DUSP6 (dual specificity phosphatase 6)
- PTPN22 (protein tyrosine phosphatase non-receptor type 22)
- FOS (Fos proto-oncogene, AP-1 transcription factor subunit)
- ATG5 (autophagy related 5)
- CD69 (CD69 molecule)
- FAS (Fas cell surface death receptor)
